Cell type: Stromal cells, Large vessels
Species: Mus musculus
Database: singleCellBase
Subtypes: Mesenchymal stromal cells
Papers: Cellular and Molecular Life Sciences
Tissue: Large vessels

Markers, PMID 32166394 (2):
Dcn, Lum
